microRNA set: GO0002076 osteoblast development
Species: Mus musculus
Database: miEAA, miRWalk GO mature

microRNAs (30):
- mmu-let-7b-5p
- mmu-mir-10a
- mmu-miR-10a-5p
- mmu-miR-133a-3p
- mmu-miR-135a-5p
- mmu-miR-136-5p
- mmu-mir-137
- mmu-miR-140-5p
- mmu-miR-17-5p
- mmu-miR-1a-3p
- mmu-miR-204-5p
- mmu-miR-205-5p
- mmu-miR-206-3p
- mmu-miR-211-5p
- mmu-miR-217-5p
- mmu-miR-218-5p
- mmu-miR-23a-3p
- mmu-miR-23b-3p
- mmu-miR-24-3p
- mmu-miR-27b-3p
- mmu-miR-2861
- mmu-miR-29b-3p
- mmu-miR-30c-5p
- mmu-miR-324-3p
- mmu-miR-338-3p
- mmu-miR-34c-5p
- mmu-miR-3960
- mmu-miR-425-5p
- mmu-miR-451a
- mmu-miR-7b-5p
